Organism: Homo sapiens
Source: Harmonizome dataset CCLE Cell Line Gene CNV Profiles
Set type: cell line
Association: gene-cell line associations by copy number variation of gene across cell lines
Measurement: copy number variation by microarray

High copy number (21):
NAA15, LAS1L, FRMD8P1, ZC3H12B, MIR223, PCDHA10, VSIG4, MSN, PCDHA4, PCDHA5, PCDHA7, PCDHA6, PCDHA1, PCDHA3, PCDHA2, PCDHA9, PCDHA8, CWH43, ARF2P, LOC644172, MAF

Low copy number (592):
OCRL, PARD3, NRCAM, LRIG2, HEBP1, HTR7P1, SHANK2, NMUR1, CST11, LY75, LY75-CD302, ASB13, PTER, RBL2, CAMK1D, MYT1L, CUL5, SLC9A7P1, MIR1251, MIR135A2, MIR4303, APAF1, LOC440704, LOC643770, TMPO-AS1,
SNORA53, IKBIP, FBXO40, ZNF622, TAF1C, NDNF, IP6K3, ATXN7L3B, TMPO, SLC25A3, ADCY2, LOC100507377, MCF2L, GLIPR1L1, CAPS2, ALX1, TSPAN19, SLC6A15, MIR5700, CEP83-DT, ARL6, CTNNA3, MIR618, MIR617, MYF5,
MYF6, MIR4699, COL18A1-AS2, MKRN9P, CRYBG3, GLIPR1L2, KRR1, GLIPR1, NTS, KCNC2, RASSF9, BBS10, NR2C1, CLLU1-AS1, CLLU1, PLEKHG7, LRRIQ1, OSBPL8, LINC00938, MIR1252, KRT19P2, MIR492, NDUFA12, LINC00879, LUM,
KERA, CCER1, EPYC, CCDC59, CEP83, RLIG1, CEP290, TMTC3, ZC3H11D, LIN7A, CSRP2, ZDHHC17, LOC728084, MRPL42, SOCS2, SOCS2-AS1, PHLDA1, NAP1L1, PDS5A, LOC401127, LIAS, UGDH, KITLG, DCN, LINC00615,
PPP1R12A, OTOGL, ACSS3, GALNT4, POC1B-GALNT4, E2F7, DUSP6, PTPRQ, NUDT4, WDR19, RPL9, LOC344967, RFC1, ARID2, ATP2B1, METTL25, COL18A1-AS1, BTG1, UBE2N, ATP2B1-AS1, KLF3-AS1, KLHL5, SMIM14, RHOH, KLB,
UGDH-AS1, KIR3DL2, ARL1, KLF3, MIR574, TLR6, TLR10, FAM114A1, POC1B, AADAC, ATP8A1, TFDP1, PUS7, TLR1, LOC643339, EEA1, DLG5-AS1, VDAC2, COMTD1, SAMD8, POLR3A, RPS24, N4BP2, NAV3, FGD6,
TMCC3, HERC4, SIRT1, DNAJC12, PBLD, HNRNPH3, ATOH7, SUPV3L1, SRGN, VPS26A, LINC01619, MYOZ1, MRPS16, DNAJC9, OIT3, PLA2G12B, P4HA1, NUDT13, ECD, FAM149B1, UBE2K, NBEAL1, DUSP13B, KIR2DL4, NEUROG3,
FAM241B, LINC00856, TACR2, CCAR1, SNORD98, PLA2G6, DDX21, KIFBP, MIR4676, DNA2, SLC25A16, DNAJC9-AS1, HK1, COMMD8, GUF1, YIPF7, SYNPO2L, MSS51, USP54, VPS53, EPHA6, PLAU, C10orf55, ZNF503-AS1, DUSP29,
DDX50, TYSND1, SAR1A, MACROH2A2, PPIF, AIFM2, TET1, AGAP5, DNAJB12, DDIT4, ZSWIM8-AS1, NDST2, CFAP70, MYPN, PLAC9, TMEM254, PAWR, GARIN6, GNPDA2, CORIN, GRXCR1, MBL1P, ZNF503, ZNF503-AS2, DLG5,
NPFFR1, MCU, ANAPC16, MICU1, RUFY2, PCBD1, SGPL1, CAMK2G, GABRA4, ATP10D, ANXA7, PPP3CB, CFAP58, GABRG1, MIR4482, GSTO1, MIR609, UNC5B-AS1, MIR936, COL17A1, SFR1, SLK, SLC29A3, POFUT4, CHCHD1,
ZSWIM8, PPA1, PRF1, NODAL, EIF4EBP2, VSIR, CDH18, SFTPA2, DYDC1, DYDC2, SLF2, NDUFB8, HIF1AN, LZTS2, MRPL43, MIR608, SEMA4G, SFXN3, TWNK, PDZD7, KAZALD1, WNT8B, TMEM156, GABRA2, AP3M1,
SYT1, TMTC2, INA, COX7B2, PCGF6, CFAP43, SPMIP5, PNLIPRP2, PNLIP, PNLIPRP1, PNLIPRP3, CCDC172, VAX1, MIR3663, HKDC1, PSAP, PALD1, EMX2, EMX2OS, TSPAN15, SEC31B, NXN, GLUD1P3, SEC24C, BMS1P4,
PRXL2A, STN1, CHUK, SNORA12, BLOC1S2, CWF19L1, SCD, OLMALINC, CHST3, ASCC1, SPOCK2, TANC1, KCNIP2, HPS6, KCNIP2-AS1, MIR3158-2, MIR3158-1, FGF8, OGA, NPM3, NANOS1, PRLHR, FBXW4, POLL, DPCD,
FAM204A, CALHM3, NEURL1, ZMIZ1-AS1, SFTPD, RPEL1, NT5C2, NUTM2A, TAF5, TBATA, MIR1307, ATP5MK, HSPA12A, ENO4, TIAL1, MIR2110, TDRD1, MIR4483, DCLRE1A, PLEKHS1, NHLRC2, ADRB1, CASP7, BAG3, KAT6B,
TMEM26, MIR4682, INPP5F, MCMBP, PDZD8, EGR2, ADO, CRADD, RTKN2, LBX1, LBX1-AS1, TLX1, TLX1NB, NKX2-3, SLC25A28, ADRA2A, VCL, ERLIN1, PKD2L1, RPL13AP6, ZCCHC24, CUTC, MIR4680, BBIP1, PDCD4-AS1,
SMNDC1, PLXNC1, ACTR1A, AS3MT, CYP17A1, LINC00857, R3HCC1L, SNORA19, MIR4685, HPS1, MIR1287, PRDX3, CNNM1, GOT1, RAB11FIP2, TSPAN14, SHTN1, KCNK18, HABP2, PLEKHA1, ARMS2, MIR3941, TRUB1, FHIP2A, VWA2,
NSMCE4A, ATE1, SEC23IP, GPAM, LOC642361, CYP2C8, ACSM6, SH3PXD2A-AS1, NRBF2, ADD3-AS1, DMBT1L1, ENTPD7, BTRC, CPN1, COX15, DNMBP-AS1, PAX2, C10orf88, CLRN3, FAM24A, MIR146B, GABRB1, CABCOCO1, SMC3, SUFU,
DUSP5, TMEM254-AS1, LOC399815, FAM24B, LDB1, NOLC1, PPRC1, ELOVL3, BORCS7-ASMT, BORCS7, PYROXD2, EIF3A, SFXN4, MIR4681, MRLN, DENND10, CACUL1, PITX3, CDK1, CNNM2, GFRA1, PIPSL, SLC35G1, BTBD16, ANXA2P3,
ADD3, NRAP, XPNPEP1, STOX1, CYP26A1, HHEX, LCOR, PDCD4, C10orf120, TCTN3, RETREG1, ZDHHC6, PLCE1-AS1, CEP55, C10orf95, C10orf95-AS1, SHOC2, ABCC2, FBXL15, PSD, NFKB2, CUEDC2, IKZF5, PSTK, CUZD1,
SLC68A1, ANKRD2, C10orf62, UBTD1, FAM133CP, ZNF511, TUBGCP2, SPRN, ECHS1, PRAP1, CALY, MIR3944, FUOM, MARCHF5, WDR11, MARK2P9, SFXN2, ARL3, CC2D2B, DKK1, ENTPD1, GOLGA7B, MARVELD1, FAM24B-CUZD1, CYP26C1,
CRTAC1, ARMH3, LINC01553, BLNK, SORBS1, UNC5B, SLC18A2, MIR3924, CISD1, FRA10AC1, ZWINT, TACC2, MKI67, MIR3157, FRAT1, FRAT2, ZNF518A, CCNJ, EIPR1, MAT1A, TBC1D12, NOC3L, BNIP3, LINC01164, PPP2R2D,
DNMBP, HMX2, BUB3, PRKG1-AS1, PGAM1, MORN4, EXOSC1, HOGA1, ZDHHC16, LINC01168, ADAM8, TNKS2, FGFBP3, PPP1R3C, NUDT9P1, BTAF1, TFAM, C10orf105, TRIM8, WDR11-DT, AVPI1, EXOC6, PI4K2A, PHYHIPL, DNTT,
HELLS, OPALIN, CPEB3, RHOBTB1, LGI1, GSTO2, SCART1, SH2D4B, ACSL5, COL13A1, MIR4295, MBL2, SLIT1-AS1, CYP2C9, TECTB, NKX6-2, ALDH18A1, PDLIM1, MTRNR2L5, ABRAXAS2, OAT, UBE2D1, NUTM2D, GPR26, PPFIA2,
MMS19, ADGRA1, MIR378C, PCGF5, HECTD2, ZFYVE27, SFRP5, WBP1L, RPP30, PTPRE, TEX36-AS1, ARHGAP24, GBF1, PWWP2B, LINC02870, IPMK, TM9SF3

Gene set: U178
cell line derived from central nervous system (Cancer Cell Line Encyclopedia)
